EOMES
Homo sapiens, miEAA, NPInter mature

microRNAs (17):
- hsa-miR-2117
- hsa-miR-877-3p
- hsa-miR-98-5p
- hsa-miR-27a-3p
- hsa-miR-564
- hsa-miR-3173-3p
- hsa-miR-380-3p
- hsa-miR-488-3p
- hsa-miR-374b-3p
- hsa-miR-374a-3p
- hsa-miR-563
- hsa-miR-612
- hsa-miR-1275
- hsa-miR-202-3p
- hsa-miR-657
- hsa-miR-653-5p
- hsa-miR-1306-3p
